RARA (retinoic acid receptor alpha)
Homo sapiens, ChEA3 tissue library, liver

Content: genes co-expressed with the factor in samples of this tissue

Co-expressed genes (300):
FBRSL1, TNK2, ZNF865, CEBPB, FBRS, BICRA, SCAF1, MEF2D, SBNO2, TICAM1, ERF, CIC, GAA, USF2, EPN1, MBD6, ELL, RFX1, OGFR, PRR14, MGAT1, MAP3K10, ZNF628, PPP1R12C, ZDHHC8,
ARHGDIA, CLASRP, CENPB, MAP1S, CASKIN2, AGAP3, TLNRD1, SLC38A10, SAMD4B, MAP3K11, ZFPM1, CRTC1, ARRB2, ZBTB7A, FAAP100, ZNF787, TYK2, SH2B2, SIRPA, TAMALIN, PLEKHM2, UBALD1, ZYX, CAPN15, SF3A2,
DHX34, DOT1L, GAK, TNRC18, SLC12A9, UBALD2, LMF2, MIDN, ARHGAP4, PER1, ATG2A, WIZ, MAP2K7, BTBD2, RP11-192H23.4, ZBTB7B, EML3, ANO8, SLC15A3, CRTC2, GGA1, SPI1, MGRN1, PTPN23, RIN3,
SAP25, RNPEPL1, NR4A1, MLLT1, APOBR, SF1, ZNF598, TSC2, TESK1, ENGASE, ATF6B, TMEM259, KLF16, PLPPR2, FBXL14, SOX18, GPR84, ZNF467, IRF2BP1, TEPSIN, CHERP, WAS, BCL3, ARHGAP33, ITPK1,
SLC2A4RG, HDAC10, DGKZ, CCDC9, C5AR1, ZNF513, TECPR1, NFIC, ZNF316, EMC10, MED25, BRF1, SNAI1, DCAF15, TYMP, KLF2, SYMPK, IRS2, MLNR, TBC1D10B, FMNL1, HDAC5, CTSZ, PRRT4, CTDSP1,
AP5Z1, RAB11B, CLCN7, SREBF1, SH2B1, ZC3H3, REXO1, CTBP1, DENND4B, GRINA, TELO2, MMP25, MED26, LRP3, BRD4, SETD1A, C15orf40, AMDHD2, FAM20C, DUS1L, MMP9, SETD1B, TLE3, AKT2, PNPLA6,
GHDC, PHRF1, OSCAR, ARAP1, LMTK1, GSK3A, ANAPC2, CACTIN, NPEPL1, SIX5, CPLX1, AC255361.1, ZMIZ2, IGHG2, TOM1, TNFRSF14, ELANE, PKD1, SKI, NCKAP5L, GTPBP6, SHROOM1, MARK4, CEBPE, IGHJ3P,
INAFM1, MYO9B, XAB2, KLHL21, AZU1, ENG, VPS9D1, CH17-60O17.7, DEFA1B, SLC38A9, MBD3, LRCH4, TMCO4, ZNF444, IGHV3-72, CFAP144P2, CTSG, PLEKHH3, SLC9A8, PRTN3, ARL8A, CSK, FAM157A, IGHA2, MCOLN1,
TRAPPC14, PPP1R37, OSM, SORBS3, LTF, ZBTB17, SAMD1, FLYWCH1, EGR4, FRS3, LTBP3, TMUB1, RP11-229P13.27, FBXW5, OR2B11, GMIP, SLC11A1, PGLYRP1, TNS2, DYSF, HK3, TLE5, ZNF579, ALDH16A1, MTG2,
KLHL26, PARP10, NOTCH1, RP11-958N24.1, MYPOP, TMEM121B, VASN, MTCYBP22, GPR132, SART1, MAPKAPK2, MMP19, ITGAX, TNFAIP2, ERGIC1, RP11-1212A22.1, PITPNM2, FGFRL1, MEF2B, CCDC106, NLRP3, TNFSF12, NCF1B, FOSB, CA1,
INPP5E, RP11-514P8.6, ZNF219, INTS1, TRABD, DEFA3, LLNLF-173C4.2, PRR12, SELENOO, MIB2, RP11-1166P10.8, FZR1, RETN, PHC2, DOK3, IGHV3-54, IL17RA, PLA2G6, ATG16L2, SLC26A11, DEFA1, SLC43A2, TBC1D17, MAU2, IQSEC1,
PIP5K1C, GRAMD1A, CNOT3, NTNG2, TGFB1, ZNF282, SYNPO, PRKACA, IFFO1, ZNF784, NCF1, IGHV3-7, FES, UBXN6, IGFBP4, BAG6, FN3K, IGHV3-35, RELA, ABCD1, CYBC1, LTBR, IL1B, MPO, E4F1
